Organism: Mus musculus
Source: Gene Ontology annotations
Aspect: biological process
Evidence codes: IBA biological aspect of ancestor; IDA direct assay; IEA electronic annotation; IGI genetic interaction; IMP mutant phenotype; ISO sequence orthology; ISS sequence or structural similarity; NAS non-traceable author statement

Genes annotated directly (25):
- Foxm1 (forkhead box M1): involved in, IEA; ISS; ISO
- Skp2 (S-phase kinase-associated protein 2): acts upstream of or within, IGI with Wnt10b (occurs in fibroblast) PMID:19056892; IMP (occurs in fibroblast) PMID:19056892
- Plcb1 (phospholipase C, beta 1): involved in, NAS PMID:17725492; IDA PMID:19028838
- Cdk14 (cyclin dependent kinase 14): involved in, ISS; IBA; IEA; ISO
- Brsk2 (BR serine/threonine kinase 2): involved in, IBA; ISO
- Calm2 (calmodulin 2): acts upstream of or within, IDA PMID:2469574 | involved in, IEA
- Ensa (endosulfine alpha): involved in, ISS
- Fbxl7 (F-box and leucine-rich repeat protein 7): involved in, IDA PMID:22306998
- Wnt10b (WNT family member 10B): acts upstream of or within, IGI with Skp2 (occurs in fibroblast) PMID:19056892
- Ccdc57 (coiled-coil domain containing 57): involved in, ISS; ISO
- Kat14 (lysine acetyltransferase 14): acts upstream of or within, IMP PMID:19103755
- Chek1 (checkpoint kinase 1): acts upstream of or within, IMP PMID:10859164; ISO
- Cdc25a: acts upstream of or within, ISO | involved in, IBA; IEA; ISO
- Tpd52l1 (tumor protein D52-like 1): involved in, ISS; IBA; ISO
- Dbx2 (developing brain homeobox 2): acts upstream of or within, IDA PMID:37605090
- Ppm1d (protein phosphatase 1D magnesium-dependent, delta isoform): acts upstream of or within, IMP PMID:11809801
- Cdc25c: involved in, IBA; IEA; ISO
- Calm3 (calmodulin 3): acts upstream of or within, IDA PMID:2469574 | involved in, IEA
- Nes (nestin): involved in, IEA; ISO
- Usp22 (ubiquitin specific peptidase 22): involved in, IEA; ISO
- Brsk1 (BR serine/threonine kinase 1): acts upstream of or within, ISO | involved in, IBA
- Calm1 (calmodulin 1): acts upstream of or within, IDA PMID:2469574 | involved in, IEA
- Cdk1 (cyclin dependent kinase 1): acts upstream of or within, ISO | involved in, NAS PMID:1312467; ISS; IBA; IEA; 1 more
- Ccna2 (cyclin A2): involved in, NAS PMID:1312467; ISS; IEA; ISO
- Birc5 (baculoviral IAP repeat-containing 5): involved in, ISS; ISO

Genes annotated directly: involved in, ISO (6):
Abcb1a Abcb1b Cit Taf2 Ube2a Ush1c

Genes annotated directly: acts upstream of or within, ISO (4):
- Wee1 (WEE 1 homolog 1 (S. pombe))
- Atr (ataxia telangiectasia and Rad3 related)
- Etaa1 (Ewing tumor-associated antigen 1)
- Cdc20

Genes annotated directly: involved in, IBA (6):
Cdk2 Cdc25b Cdk4 Cdk6 Cdk10 Nek2

Genes annotated directly: involved in, ISS; IEA; ISO (8):
Arpp19, Ccny, Chek2, Fbxl15, Kdm8, Plk1, Lats1, Mastl

Complexes and other annotated entities (1):
- Cyclin A2-CDK1 complex: involved in, NAS PMID:1312467

GO term: G2/M transition of mitotic cell cycle
The mitotic cell cycle transition by which a cell in G2 commits to M phase. The process begins when the kinase activity of M cyclin/CDK complex reaches a threshold high enough for the cell cycle to proceed. This is accomplished by activating a positive feedback loop that results in the accumulation of unphosphorylated and active M cyclin/CDK complex.
Identifier: GO:0000086
Synonyms: mitotic G2/M transition
Parent terms: is a mitotic cell cycle phase transition; is a cell cycle G2/M phase transition
